negative regulation of apoptotic process (GO:0043066)
Drosophila melanogaster, FlyEnrichr library GO Biological Process 2018

Set type: genes annotated to a Gene Ontology biological process

Genes (105):
Ack Akt Alk alpha4GT1 Atg7 Blm Bruce btl Buffy bun Cad96Ca cass CG10702 CG15456 CG1791 CG31832 CG3277 CG41520 CG4238 CG7546 CG9593 CIAPIN1 Clk csw Cul1
dco Ddr Debcl Det Diap1 Diap2 dmt dnt Drep1 drl Drl-2 DUBAI Duox E2f2 ebi Egfr en Eph fkh futsch grim Hand HDAC3 hpo htl
Idgf2 InR JMJD6 Kaz lin-52 MAGE mask Mcm10 mof msk Naa20A Naam Nf-YB nanos Nrk pcm Pdk1 Pink1 pix pnt Prx3 Prx5 psidin Psn puc
Pvr qless Raf Ras85D Rbf Ret Ror RpL14 rpr RpS3 RYBP sc sens sev SkpA slmb Sox15 spi TBPH tefu Tie Tip60 tor Ubc6 Ubr3
Usp5 vito vn wrd yki
